GO term: ADP biosynthetic process
Species: Schizosaccharomyces pombe
Database: Gene Ontology annotations
Description: The chemical reactions and pathways resulting in the formation of ADP, adenosine 5'-diphosphate.
Identifier: GO:0006172
Synonyms: ADP anabolism; ADP biosynthesis; ADP formation; ADP synthesis
Parent terms: is a purine ribonucleotide biosynthetic process; is a purine ribonucleoside diphosphate biosynthetic process; is a ADP metabolic process
Aspect: biological process
Evidence codes: IBA biological aspect of ancestor; IDA direct assay; IEA electronic annotation; IGI genetic interaction

Genes annotated directly (1):
- adk1 (adenylate kinase Adk1): involved in, IDA PMID:8496185; IGI with SGD:S000002634 PMID:8496185; IEA; IBA
